Organism: Rattus norvegicus
Source: Gene Ontology annotations
Aspect: molecular function
Evidence codes: IEA electronic annotation; IPI physical interaction; ISO sequence orthology

Genes annotated directly (6):
- Adora2a (adenosine A2a receptor): enables, IPI with Grm5 PMID:12189203
- Dnm3 (dynamin 3): enables, IPI with Grm5 PMID:17880892
- Fyn (FYN proto-oncogene, Src family tyrosine kinase): enables, IPI with Grm5 PMID:24012003
- Homer1 (homer scaffold protein 1): enables, IPI with Grm5 PMID:16554037
- Necab2 (N-terminal EF-hand calcium binding protein 2): enables, IEA; ISO
- Prnp (prion protein): enables, IPI with Grm5 PMID:24012003; IEA; ISO

GO term: type 5 metabotropic glutamate receptor binding
Binding to a type 5 metabotropic glutamate receptor.
Identifier: GO:0031802
Parent terms: is a G protein-coupled glutamate receptor binding
